microRNA set: positive regulation of ER-associated ubiquitin-dependent protein catabolic process (GO:1903071)
Species: Mus musculus
Database: miEAA, GO Annotations indirect mature

microRNAs (8):
- mmu-miR-17-5p
- mmu-miR-1943-5p
- mmu-miR-1952
- mmu-miR-19b-3p
- mmu-miR-203-3p
- mmu-miR-297a-5p
- mmu-miR-301b-3p
- mmu-miR-340-5p
